mitochondrial translation (GO:0032543)
Drosophila melanogaster, FlyEnrichr library GO Biological Process GeneRIF

Set type: genes linked to the term through PubMed papers that mention both

Genes (10):
- Buffy (buffy)
- Col4a1 (Collagen type IV alpha 1)
- fh (frataxin)
- foxo (forkhead box, sub-group O)
- Manf (Mesencephalic astrocyte-derived neurotrophic factor)
- mEFTu1 (mitochondrial translation elongation factor Tu 1)
- Nmnat (Nicotinamide mononucleotide adenylyltransferase)
- Pdxk (Pyridoxal kinase)
- Pgam5 (Phosphoglycerate mutase 5)
- Thor (thor)
